nucleoside transmembrane transporter activity
Caenorhabditis elegans, Gene Ontology annotations

Enables the transfer of a nucleoside, a nucleobase linked to either beta-D-ribofuranose (ribonucleoside) or 2-deoxy-beta-D-ribofuranose, (a deoxyribonucleotide) from one side of a membrane to the other.

Identifier: GO:0005337
Parent terms: is a nucleobase-containing compound transmembrane transporter activity; is a carbohydrate derivative transmembrane transporter activity
Child terms with annotated genes: nucleoside:sodium symporter activity (2); purine nucleoside transmembrane transporter activity (2)
Aspect: molecular function
Evidence codes: IBA biological aspect of ancestor; IEA electronic annotation

Genes annotated directly (2):
- slc-28.2 (Sodium/nucleoside cotransporter): enables, IEA
- slc-28.1 (Concentrative nucleoside transporter C-terminal domain-containing protein;Sodium/nucleoside cotransporter): enables, IEA

Genes annotated directly: enables, IEA; IBA (7):
ent-1, ent-2, ent-3, ent-4, ent-5, ent-6, ent-7
